regulation of oxidative phosphorylation (GO:0002082)
Drosophila melanogaster, FlyEnrichr library GO Biological Process GeneRIF Predicted zscore

Set type: genes predicted for the term from their co-expression with genes already linked to it

Genes (31):
p115 eca Mesh1 Wdr82 brn mora Exo84 Ppt1 Snap29 Cdk5 thoc5 Mocs2B tsr cni CSN6 Arp3 ric8a Papst2 YL-1 boca U2af50 Zfrp8 Torsin Gcn5 fh
imd Septin2 Rae1 wol Taf10 nac
